Organism: Macaca mulatta
Source: Gene Ontology annotations
Aspect: molecular function
Evidence codes: IBA biological aspect of ancestor; IEA electronic annotation

Genes annotated directly (1):
- ATG10 (autophagy related 10): enables, IBA; IEA

GO term: Atg12 conjugating enzyme activity
Isoenergetic transfer of Atg12 from one protein to another via the reaction X-Atg12 + Y = Y-Atg12 + X, where both the X-Atg12 and Y-Atg12 linkages are thioester bonds between the C-terminal amino acid of Atg12 and a sulfhydryl side group of a cysteine residue.
Identifier: GO:0061651
Parent terms: is a Atg12 transferase activity; is a ubiquitin-like protein conjugating enzyme activity
